MIXED LINEAGE LEUKEMIA
Homo sapiens, DisGeNET, all sources

UMLS: C3888194
Class: Neoplastic Process

Score 0.1 to 0.3 (6):
- HOXA9 (homeobox A9)
- MEIS1 (Meis homeobox 1)
- MEN1 (menin 1)
- KMT2A (lysine methyltransferase 2A)
- MLLT1 (MLLT1 super elongation complex subunit)
- DOT1L (DOT1 like histone lysine methyltransferase)

Score below 0.1, mostly text-mined (234):
RUNX1 WDR5 AFF1 KMT2D KMT2B FLT3 MLLT10 PSIP1 CD34 MECOM HOXA@ MLLT3 MME CCR7 SET ABL1 AR BCL2 BCR CALM1 CALM2 CALM3 CASP3 CD19 EZH2
RARA KDM6A PICALM SETD1A SNAP91 SEPTIN6 AFF4 KMT2E CD24 AFM ATM CBFB CD44 CDK6 DCK ETV6 FOXO3 FLT3LG HLF HOXA7 LGALS4 AFDN MYB MYC PBX3
S100A6 TRBV20OR9-2 TP53 HRX MBD2 ASH2L MLLT11 GTF2A1L STON1 KDM1A KDM4B BRD4 NCKIPSD ASH1L SALL4 STON1-GTF2A1L ALL1 ALOX5 ANPEP ARF3 ARR3 CCND1 BCL2L1 BMI1 BRCA1
CASP8 CASR RUNX1T1 CD14 CD33 CD38 CDK1 CDK9 CDKN1B CDKN2A CEBPA CHD4 CSF1R CSPG4 CTNNB1 CXADR DHFR DIAPH2 DNMT1 PHC1 SLC29A1 EPHB2 ESR1 ETS2 FUT1
FUT4 GH1 GTF2A1 GTF2A2 HDAC1 HGF HIF1A HOXA10 HOXB@ IGF1 IGF1R KDR KIF2A KRAS LGALS1 SMAD3 MCL1 MDM2 MEF2C MET MLLT6 MMP1 MMP3 MMP9 MPO
MYO5A NCAM1 SEPTIN2 NPM1 NUP98 PRKN PDC POLD1 PRKAR1A PKN1 MAPK1 MAPK8 MAP2K7 RAD51 RAP1A RAP1B RAP2B KDM5A RFC1 ROS1 S100A1 S100B SCT SLC19A1 SMARCA1
SPG7 SST SUV39H1 TGFB1 TGIF1 TIMP3 TNF TOP2B TTK TXN ZBTB16 USP7 NUP214 ELL ARID1A NR0B2 ABCB11 BECN1 PROM1 BCL10 PDLIM7 BABAM2 KDM4A HDAC9 NR1I3
NR1H4 GNE TRIM13 IKZF1 CIB1 KAT5 NEBL RAD51AP1 EBP SEPTIN9 RUVBL2 IL24 SACM1L KDM2A ZC3H13 KDM6B FRAT2 SUZ12 CADM1 RABGEF1 UHRF1 GAL RAB6B ASB2 TERF2IP
PAF1 P4HTM BCOR SEPTIN11 RNF20 PRDM9 CBX8 KMT2C UBE2O NSD1 MUL1 ASRGL1 TET1 SETD7 RAB1B ARID5B DPY30 BEX2 ZNF479 EGLN2 CBLL2 ZNF384 FRYL MIRLET7B MIR142
MIR143 MIR150 MIR210 MIR17HG MIAT CXADRP1 RAB4B-EGLN2 COMMD3-BMI1 H3P10
